Na+ Cl- dependent neurotransmitter transporters
Rattus norvegicus, Reactome, Enrichment Map gene sets

Identifier: R-RNO-442660.1
Note: members projected from human orthologs

Genes (19):
- Slc18a1 (solute carrier family 18 member A1)
- Slc18a2 (solute carrier family 18 member A2)
- Slc22a1 (solute carrier family 22 member 1)
- Slc22a2 (solute carrier family 22 member 2)
- Slc6a1 (solute carrier family 6 member 1)
- Slc6a11 (solute carrier family 6 member 11)
- Slc6a12 (solute carrier family 6 member 12)
- Slc6a13 (solute carrier family 6 member 13)
- Slc6a14 (solute carrier family 6 member 14)
- Slc6a15 (solute carrier family 6 member 15)
- Slc6a18 (solute carrier family 6 member 18)
- Slc6a19 (solute carrier family 6 member 19)
- Slc6a2 (solute carrier family 6 member 2)
- Slc6a20a (solute carrier family 6 member 20a)
- Slc6a3 (solute carrier family 6 member 3)
- Slc6a5 (solute carrier family 6 member 5)
- Slc6a6 (solute carrier family 6 member 6)
- Slc6a7 (solute carrier family 6 member 7)
- Slc6a9 (solute carrier family 6 member 9)
